Organism: Homo sapiens
Source: GenCC gene-disease validity submissions

Genes (1):
- IKZF2 (IKAROS family zinc finger 2): strong (semidominant, PanelApp Australia) PMID:34826259 PMID:34920454

Disease: immunodysregulation with variable immunodeficiency and autoimmunity
Identifier: MONDO:0979233
